# POU2F2 (POU class 2 homeobox 2)

Organism: Homo sapiens
Source: ChEA3 tissue library, other lower GI
Content: genes co-expressed with the factor in samples of this tissue

Co-expressed genes (300):
PPP1R18, CD37, GPSM3, CNN2, RAC2, FAM43A, SNAI3, CAV1, ARHGEF2, GM2A, TNFSF18, RPLP1P6, LST1, SPON2, FCN1, HOXD11, ACTG1P11, ACTG1P2, AXL, GLMP, VASN, FILIP1L, TP53I11, ADGRE5, TGFB1,
PRELP, PDPN, BMERB1, SEMA7A, EHD2, KCNAB2, FEZ1, COTL1, USB1, HTR1B, FSCN1, CTSK, GLIPR2, HS3ST3A1, TUBB6, RSU1, ZYX, ZFP36L1, F2R, P2RX5, RAB33A, SLC1A5, INSYN2B, DLGAP4, CYB5R3,
NUAK1, CITED2, IER5, FHL2, C1QTNF1, ACTBP12, PKIG, EHD3, KRTAP1-5, MYADM, TIPE2, SHC1, THY1, NEXN, RND3, PLCD3, ARHGAP23, AEBP1, SSC5D, ARSI, GPC1, PXDN, CLIP2, PLAT, CALHM2,
ANGPTL2, RAB32, SPMAP2, IL20, HTRA1, PPIAP29, PCDHGA12, GPR176, SV2A, EFHD1, PLPPR2, NHLRC1, LOXL2, TBX1, NCF1C, TIMP2, RAB7B, FHL3, RP11-118H4.1, CCL21, NECAP2, ATOSB, IFFO1, CEBPB, CARD16,
LITAF, CPT1C, SNX8, MRPL10, CSDC2, ASAP1, HSPB6, GREM1, DKK3, MRAS, MEF2D, EEF1A1P33, LAYN, SLC9A1, MAP1A, PLBD2, NETO1, CSF1, C19orf38, ADAM19, SMIM45, PDLIM2, VSTM1, CLIP3, TRAM2,
PBXIP1, CCL3L1, FBXL12, ZFYVE1, SH2B3, CBX6, NAB2, SELPLG, KRT34, MXRA8, THBS2, ACTN4P1, KIF3C, DRAM1, PRKACA, FBXO10, MMP2, AHNAK2, FTL, LIMK1, SHISA4, VAT1L, ZNF469, GPNMB, BCORL1,
ENG, PLAU, CTIF, FCMR, LOX, PDGFRB, ZNF385A, AP000620.1, CORO2B, MAFG, CCDC106, AHRR, GJA3, RPS15AP24, RAB9A, RP11-349N19.2, CAVIN1, CRYGN, MSC, CDC42EP1, RELB, NCF1B, LOXL4, MEIS3, F2RL2,
WAS, EPAS1, PDLIM7, FXYD5, STK11IP, FOXO3B, MARCHF4, MBOAT7, HLX, GYPC, ST6GALNAC5, TFE3, UBE2L6, SP2, FADS2, SRPX, GNA12, ARHGAP24, STOM, RCN3, ITGA11, FBLN5, AIF1, COPZ2, PCBP3,
CDH13, CNNM1, LY6E, CBS, LIMD2, SPOCD1, SZRD1, ADAM23, FAM20C, UCN2, RAB7A, CD248, BDKRB1, FAXDC2, LTBP2, OLIG1, NINJ1, RP11-560O20.1, PCOLCE, COLGALT1, SIPA1, SLC12A4, PDE4B, MARVELD1, SULF1,
PMP22, TYROBP, NCOR2, ELL, FBLIM1, MRGPRF, CD276, STAC2, GPR42, AC004231.7, ANKRD65, ABHD4, FOXL2, ST6GALNAC4, KCNS1, REM1, PRAM1, SPOCK1, PIP5K1C, RUSC2, IGFBP6, BGN, PTPN1, PML, HIC1,
AGPAT1, TMC8, VAT1, TNFRSF1A, PCDHGA3, RAB3B, TCF7L1, TAX1BP3, STXBP1, ZCCHC24, FJX1, HSPB2, EXT1, CDKN1A, TPM2, DUSP7, AC021106.1, TWIST2, NRSN2, MSANTD3, RP11-310H4.6, AC007618.3, PCDHGB7, GNAI2, RPSAP1,
VAX2, RIPOR1, TCP1P1, ZHX2, ERF, RP11-730A19.9, KDM6B, NACAD, RP11-577H5.5, CD40, WWC3, PRRT1, CFP, RTL8C, FAM228A, TNFRSF19, GDF1, SHMT2, SESN2, NTAN1, SUSD3, CNP, EFEMP2, TRBC2, TSPAN4
